Viral protein interaction with cytokine and cytokine receptor
Mus musculus, miEAA, KEGG mature

microRNAs (180):
mmu-miR-27b-3p, mmu-miR-3106-5p, mmu-miR-3470a, mmu-miR-509-5p, mmu-miR-3076-5p, mmu-miR-1896, mmu-miR-673-5p, mmu-miR-140-5p, mmu-miR-665-3p, mmu-miR-122-5p, mmu-miR-292a-5p, mmu-miR-758-3p, mmu-miR-29a-3p, mmu-miR-363-5p, mmu-miR-3471, mmu-miR-296-3p, mmu-miR-434-3p, mmu-miR-468-3p, mmu-miR-3069-3p, mmu-miR-15a-5p, mmu-miR-301b-3p, mmu-miR-1199-5p, mmu-miR-3085-3p, mmu-miR-466e-5p, mmu-miR-155-5p,
mmu-let-7e-5p, mmu-miR-98-5p, mmu-miR-33-5p, mmu-miR-743b-3p, mmu-miR-511-5p, mmu-miR-876-5p, mmu-miR-3109-3p, mmu-miR-675-3p, mmu-miR-466d-5p, mmu-miR-1946a, mmu-miR-1981-5p, mmu-miR-150-5p, mmu-miR-1971, mmu-miR-590-3p, mmu-miR-294-3p, mmu-miR-466p-5p, mmu-miR-1194, mmu-miR-466o-3p, mmu-miR-223-3p, mmu-miR-212-3p, mmu-miR-674-5p, mmu-miR-592-5p, mmu-miR-546, mmu-miR-377-3p, mmu-miR-1187,
mmu-miR-532-3p, mmu-miR-297b-5p, mmu-miR-20a-5p, mmu-miR-669n, mmu-miR-3108-5p, mmu-miR-125a-3p, mmu-miR-466i-5p, mmu-miR-1897-5p, mmu-miR-297b-3p, mmu-miR-466k, mmu-miR-669b-5p, mmu-miR-448-3p, mmu-miR-186-5p, mmu-miR-1195, mmu-miR-5125, mmu-miR-378a-3p, mmu-miR-93-5p, mmu-miR-669f-3p, mmu-miR-3086-3p, mmu-miR-466q, mmu-miR-202-3p, mmu-miR-1249-3p, mmu-miR-339-5p, mmu-miR-3087-3p, mmu-miR-302a-3p,
mmu-miR-466l-5p, mmu-miR-20b-5p, mmu-miR-761, mmu-miR-5127, mmu-miR-129-2-3p, mmu-miR-302d-3p, mmu-miR-1188-5p, mmu-miR-3066-5p, mmu-miR-3064-5p, mmu-miR-129-5p, mmu-miR-669j, mmu-miR-466f-3p, mmu-miR-743a-3p, mmu-miR-706, mmu-miR-329-3p, mmu-miR-3095-3p, mmu-miR-1933-3p, mmu-miR-106b-5p, mmu-miR-126a-5p, mmu-miR-669i, mmu-miR-384-5p, mmu-miR-297c-5p, mmu-miR-101a-3p, mmu-miR-181b-5p, mmu-miR-484,
mmu-miR-30d-5p, mmu-miR-149-5p, mmu-miR-3110-5p, mmu-miR-654-3p, mmu-miR-679-5p, mmu-miR-10a-5p, mmu-miR-362-3p, mmu-miR-124-3p, mmu-miR-17-5p, mmu-miR-1192, mmu-miR-1943-5p, mmu-miR-291a-3p, mmu-miR-19a-3p, mmu-miR-1198-5p, mmu-miR-302b-3p, mmu-miR-10b-5p, mmu-miR-709, mmu-miR-466l-3p, mmu-miR-466d-3p, mmu-miR-504-5p, mmu-miR-351-5p, mmu-miR-338-5p, mmu-miR-495-3p, mmu-miR-132-3p, mmu-miR-3112-5p,
mmu-miR-876-3p, mmu-miR-3473c, mmu-miR-511-3p, mmu-miR-467f, mmu-miR-295-3p, mmu-miR-27a-3p, mmu-miR-1941-5p, mmu-miR-466i-3p, mmu-miR-453, mmu-miR-142a-3p, mmu-miR-1946b, mmu-miR-3473d, mmu-miR-297a-5p, mmu-miR-376b-3p, mmu-miR-92a-2-5p, mmu-miR-1934-5p, mmu-miR-30c-5p, mmu-miR-3470b, mmu-miR-146a-5p, mmu-miR-467g, mmu-miR-30e-5p, mmu-let-7i-5p, mmu-miR-187-3p, mmu-miR-298-5p, mmu-miR-1251-5p,
mmu-miR-290a-5p, mmu-miR-3102-3p, mmu-miR-466n-3p, mmu-miR-210-3p, mmu-miR-106a-5p, mmu-miR-466a-5p, mmu-miR-466g, mmu-miR-466m-3p, mmu-miR-466a-3p, mmu-miR-340-5p, mmu-miR-5101, mmu-miR-30a-5p, mmu-miR-466e-3p, mmu-miR-214-3p, mmu-miR-22-3p, mmu-miR-425-5p, mmu-miR-410-5p, mmu-miR-9-5p, mmu-miR-34b-5p, mmu-miR-24-3p, mmu-miR-335-3p, mmu-miR-130a-3p, mmu-miR-3089-5p, mmu-miR-30b-5p, mmu-miR-466n-5p,
mmu-miR-669m-3p, mmu-miR-129-1-3p, mmu-miR-125b-5p, mmu-miR-3059-5p, mmu-miR-105
